Organism: Homo sapiens
Source: Harmonizome dataset TISSUES Text-mining Tissue Protein Expression Evidence Scores
Set type: tissue
Association: protein-tissue associations from automated text-mining of biomedical literature
Measurement: association by text-mining

Genes (1495):
MYOD1, MYOG, MYF5, DMD, PAX7, MSTN, MYF6, PAX3, MYEF2, IGF1, DUX4L6, AKT1, INS, CAV3, MEF2C, MYRF, MYH6, DUX4L8, BMP2, MEF2A, TGFB1, CAPN2, CKM, SRF, FRG2,
DUX4L9, GLB1, FBXO32, IRS1, DMPK, DYSF, FN1, EMD, TNNT2, FGF2, FGFR1, TTN, INSR, ADAM12, FGF1, FOXO1, IGF2, MBNL1, TPM2, CELF1, CAST, ACTC1, ACTG1, LBX1, TPM1,
GJA1, CDH2, DOCK1, CASP3, CDON, NOTCH1, MEF2D, MTOR, MYOF, FRG2B, LMNA, JUN, FGFR4, ACTB, FER1L5, ANKRD2, TAF3, CCND1, IGFBP5, VCL, MYH1, MSC, FRG1, DAG1, CASQ2,
MYH2, SLC2A1, SIX1, RUNX2, AKIRIN1, CASQ1, MYH3, UTRN, SMAD3, SRC, CDKN1A, ALPG, NCAM1, ALPL, FGFR2, ALPP, FGF6, FAM193B, DES, DCN, BARX2, MYOM2, SKI, DYRK1B, ID2,
ASB15, CCND3, RAC3, DCD, HDAC5, ENO3, RAC1, RYR1, UCP3, HDAC4, LAMA2, ID1, FST, CDK2, DOCK9, RPS6KB1, SP7, MYH8, TMEM182, ID3, ITGA7, MYH4, CNBP, CDK4, SLMAP,
MCAT, ACVR2B, IGF1R, KLHL40, ZHX2, SMAD2, NEB, ITGB1, H3-3B, H3-3A, YY1, PABPN1, FGFRL1, AKT2, ACHE, PPARG, TRPC1, WBP1, H3-7, BMP7, BMP4, S1PR2, MBTPS1, MBNL3, MYL1,
TFAM, MB, FHL1, MIR133B, SFRP2, NFAT5, BGLAP, RHD, NFATC2, H4C3, H4C2, H4C1, H4C6, H4C5, H4C4, H4C12, H4C11, H4C9, H4C8, H4C15, H4C14, H4C13, H4C16, SMTNL2, MYL2,
TANC2, MAPK14, TMEM119, VEGFA, TP53, CRYAB, TNF, VAMP3, SELENOW, EIF4EBP1, SERPINH1, CDC42, RBM24, EYA2, CDH15, M6PR, DNAH8, STAT3, BAX, SIRT1, DGKZ, CCDC140, NUMB, GDF11, SMAD4,
PCNA, PRDM16, SHH, SGCA, HSPA4, CASP9, MSX1, F9, CACNA1S, DNM2, FGF4, FOXJ3, TCAP, MEOX1, NEU2, FURIN, HEY1, IGF2R, MET, MNX1, CAVIN4, SMURF1, GAA, SUV39H1, BNIP2,
PLCL1, GATA4, CCDC102B, CAPN3, VAMP5, ANXA5, HRAS, LRRN1, ZNF37A, YIPF1, CD34, RPS6, WNT10B, IL6, SOX15, TMEM108, HDAC9, INPP5K, TLN2, SMPX, NCKAP1, TRIM63, CKMT1B, MTMR1, SSX2B,
FOS, IGFBP6, MBNL2, CS, CSRP3, MYOCD, GADL1, PLPP7, TCF21, FHL3, ISCU, RPL32, SSBP1, HES6, ATP2A1, SEMA4C, CHKB, NES, ATIC, ACTN2, C16orf82, TUBBP5, SPAG9, OAS1, GPBP1,
GSK3B, GPCPD1, PAK1IP1, ACVR2A, STIM1, ARHGEF40, LRTM1, DLL1, MYBPC1, HDAC1, EPO, TNPO2, KLHDC2, YAF2, CDKN1C, MAPK8, CTNNA2, EIF4E, AK1, NOG, SMAD5, ELP1, CKMT2, GFAP, WNT3A,
PLAU, THRA, TRMU, PXN, PLEK, TCF3, TUBBP1, ZFHX4, PDGFB, NGF, DEPTOR, CD44, WNT2, STAU1, FBXO22, PARP1, IFRD1, GDF6, GRB2, NFATC3, CELF4, MAPK3, MMP9, DLK1, EZH2,
HEPHL1, PIK3C2A, NFKBIA, ANKRD1, PROM1, TRDN, AR, IGFBP3, CKB, RPS6KA5, CCN2, LIMS2, CRK, MMP2, LIMS3, TEAD4, CDC40, VAMP2, DIABLO, KIRREL3, MYC, IGF2BP2, EEF2, NKX2-5, SGCB,
QDPR, NUP210, MARCKS, RNF14, ACTA1, IGFBP2, NOTCH3, PLA2G1B, MMP10, NUDT7, FHL2, SGCD, ANK1, CKMT1A, SBF1, AGER, DDX17, MLC1, ELAVL1, S100B, JDP2, ADAM9, CTNNBL1, RB1, NR3C1,
SPHK1, PDLIM3, SNX25, NGDN, ANGPT1, MOSPD1, CALM3, MYPN, CALM2, IRF2BP2, CALM1, KCNA5, PYGM, UBE2I, ADPRH, NPPA, CAT, PAX2, VGLL2, SLC3A2, BMPR2, IFRD2, ETV4, SELENON, TF,
FHOD3, CTSB, UBE2D4, MYL4, PITX2, CNN3, BMP6, PPARGC1A, MTM1, BCL2L1, GAB1, ROCK1P1, SIRT2, OBSCN, NOTCH4, SOX9, TGFB2, LGALS4, DST, PARVB, STK25, DDX5, JAK2, KMT2E, RBPJ,
PYGB, NFIX, PYGL, IL1B, ADIPOR1, ROCK2, RRAS2, S1PR3, UBE2E1, CSF1R, UBE2T, LMO7, IRS2, PDXK, KIF5B, OGN, CTSL, CHRNA4, FLNC, INPPL1, CXCL12, KAZALD1, BMPR1A, SOD2, HTATSF1,
HADHA, EHD2, NGFR, TRIM72, SMAD7, UBE2S, MOSPD2, LMOD3, SPTB, UPF1, ODC1, ZFP91, SUN1, GDF7, UBE2E3, HARS1, BTBD1, CD164, HIRA, STAC3, GJD4, SCO2, MAP2K3, ROCK1, KAT2B,
E2F4, NDUFAF1, THY1, XIAP, MAPK11, MUSTN1, TNFRSF12A, NOC3L, FOXO3, WWTR1, ARSB, WDR26, MCTP2, ARL8A, BECN1, UBE2H, ATP2A2, THBS1, BTBD2, CC2D1B, KLC2, TLN1, SNW1, PTPN11, LGALS1,
MRAS, POSTN, CREBL2, MAML3, HMGB1, PUS10, ORAI2, NEO1, VDAC1, TEX2, MFN2, TRIM32, CTSS, FBXO38, GPC1, SIN3A, PLCG1, GAPDH, JAK1, BAG1, CALR, NUP50P1, TBX5, CAND1, NDN,
CACNG4, PAMR1, TBP, RPTOR, STK11, CTF1, KLF10, RBM4, ASB5, AP3D1, SACS, MYBPC2, UCP1, PARD6A, ACACB, NUP50, TCF12, MSX2, YARS2, MAGED1, PPARA, TGFBR1, NRF1, PLG, SMARCA4,
POMGNT1, EXOG, ASH2L, RHEB, ARHGAP10, PPIA, TRIM54, FARS2, ORAI1, HMGCR, E2F1, HJV, NPAT, PTS, PRKN, F2R, STX4, ARHGEF9, UBE2G2, CAV2, UBE2D2, GFM2, HBA1, SORBS2, ART1,
ELMO1, RSPO2, PLD3, APAF1, FKBP7, FKBP9, CTDSP1, ACVR1B, NDUFS4, SDC4, PTEN, GPNMB, RNF13, RICTOR, EIF2AK4, IGFBP4, BAG3, LPL, TCEAL7, SCN4A, UBE2L3, NTAN1, MYL3, PPARD, RRAGC,
SAG, HBA2, POLDIP3, CAV1, LAMP2, HSPA8, FKBP6, SDC3, NR1D1, ENO1, FGF7, CREB1, ZC3H12A, VDR, CA3, MAP2K1, HIF1A, GPI, ECSIT, MARK3, KPNA4, CABIN1, ATG7, FKBP3, RASA1,
ATOH8, CMYA5, SDC2, ITM2C, RELA, EBF2, SIRT4, VMAC, SPP1, MAPK1, SIX5, MYL6, TMX3, SIRT3, ITGA3, KRAS, LYRM1, FSCN1, RAG2, DNTT, TRAF7, TNNC2, MTMR11, MAPK9, FXR2,
CHRNE, PKIG, MTMR6, BIN1, SPATS2L, FASLG, MAST4, ESR1, SOCS3, RAPSN, APPL1, ADAM17, PTPN1, SIX4, CISH, LAMB2, ATP1A2, MYO18A, UBE2A, EHD1, CDH4, PTBP1, TANC1, NTN3, MTMR3,
EPOR, PEG3, DDIT4, FGF8, PID1, NFIB, STAT1, RBM38, SP1, GABPB1, ITPR1, CKLF, AKIRIN2, SYNE1, SVEP1, ARF6, TSPO, MYH7, GFM1, PDZRN3, TMEM176B, SMARCD2, PARG, RPS6KA6, AMPD1,
ORAI3, RBMXL2, BDNF, SH3BGRL3, TRIM55, FKBP2, PIK3C2G, MUSK, MIR107, USP19, PIK3CB, CBX3, GNE, CASP8, SRSF2, CDC6, PIK3CA, ABCB10, IL15, KCNJ2, LEP, PIK3R4, FOXK1, FKBP4, DLL3,
OAS3, CNTF, ILK, FKBP10, ZFHX3, CACNB1, MCF2, GDF2, HNRNPH2, MRI1, EIF4G1, CHN2, TGFB3, MYBPC3, KLF15, PTPA, KLC3, ADRA1A, CFDP1, CAMK2B, EEF1A1P6, UBE2C, IGFBP7, MKLN1, UCP2,
MYH7B, NELL1, ZFP36L1, ACVR1C, TRPV2, HEYL, LAYN, ADIPOR2, PHF19, CEACAM6, DSEL, FOXC2, NEU3, STIM2, DUX4L4, CTRL, CCNT2, LMNB2, DOC2B, DNM1L, NFIC, TSHZ3, SNX5, FRS2, DNASE1L3,
COX4I1, JAG1, HNF4A, SLC25A4, WNT1, LMNB1, SERPINE2, MYO18B, DLL4, TAF7L, JPH1, DYRK1A, KHSRP, MOSPD3, CLIC5, PITX1, SS18, BOP1, CAMKK2, HSP90B1, BRINP3, ADIPOQ, USP15, CD81, H2AX,
ADAM19, ZBTB18, SAMD4A, KIF3C, MAP4K3, RALGAPA1, CDKN2A, ZNF667, DNMT3B, CCL2, HDAC3, EIF2S1, DLX5, SCUBE3, LBX2, PPP1R3A, RIPOR2, ASF1A, STX6, FGF21, BNIP3, HK2, MAP1LC3B, JSRP1, TBC1D4,
GYG1, C1QTNF9, SLC2A4, RAMP3, RING1, CD36, SGCG, PROKR1, SLC8A1, HMOX1, SMPD4, APIP, DECR1, FOXO4, IGFN1, NPPB, ULK1, NEURL2, HSP90AA1, SMAD9, SLC27A1, SCARB2, MRPL10, HSD11B1, EGLN3,
FNDC5, ERN1, SREBF1, CHRNA1, SLC38A2, DHRS7C, CFAP45, RAMP2, SCARB1, ATG12, ARHGDIB, TBC1D1, PLN, TUFM, GBP6, AKT3, RAB11A, COMMD4, PSMC6, ESRRA, NFATC1, OSTN, PIK3C3, SYNJ2BP, HSPB2,
MRPL21, ZFP14, TSC2, ZBTB38, ADRB1, RAMP1, RYR2, TEAD1, COPRS, EGR1, NFE2L2, LCLAT1, TNNI1, MRTFB, ERBB3, EPHX2, PGAM2, CALCA, TXNIP, OGT, DLG2, ADCY2, ATF6, PTPN3, BAD,
MTMR12, ART5, RGS2, LEPR, TNXA, TNXB, SOCS2, PPP3CA, FASN, FFAR3, EIF2AK3, GLUL, ATG13, FKRP, ZBTB42, GNAQ, DKK1, ATP5F1B, CFL2, HSF1, CTDSPL2, RHOB, RETN, PKLR, KCNJ11,
PLA2G2A, FABP4, COX5B, NOX1, NDUFA2, ARMC8, ACACA, GLRX, HSPB3, KIF1C, ART3, GPX1, ACVR1, TACC2, ADAMTSL2, TFB2M, PKM, NMRK2, GCLC, SMAD1, INPP4B, ARHGDIA, CYP2J2, ABLIM2, IGF2-AS,
GPX4, PSMD8, RRAGB, NDUFA6, BABAM2, ZBTB2, HK1, NEURL1, MEGF10, ZRANB2, VDAC3, GPX5, NR4A3, AVP, CYB5B, RYR3, MATR3, CDK5, CLK3, LUC7L, NEDD4, TIMM17A, SSRP1, GYS1, KIF4A,
ZC3H11A, TIMM44, FABP3, DOK7, HAND2, GSR, DGKA, BAG2, GTF2IRD1, PPIF, TRAM2, ATP10A, ADAMTS15, PLEKHF1, NEBL, SF3B4, CRHR2, RAPGEF3, NOS3, PXDN, SERPINA3, CAPN1, GSS, FOXK2, XPO1,
PLEKHM3, HOXC8, BCL2, SCNN1D, BIRC3, CAMK2G, S100A1, SMYD2, FOXF2, SRSF5, MYOZ3, GTF2I, GSTA1, CEBPD, CHST5, FSCN3, NOX4, BBC3, ARHGEF25, LNX2, GDF5, GCLM, MAGEE1, MAP4, FSCN2,
FBXO40, ATP5PO, ACO2, PDLIM5, PLIN4, CYP1B1, BMP3, DDIT3, NQO1, FLOT2, CASP2, CHRD, WFIKKN2, PPP2CA, MIRLET7A3, LRP4, GDF10, AGRN, ADM, MYL11, NFKBID, CHRDL1, CDK9, CYP1A1, CHRDL2,
HEXIM1, ASCL3, PANX3, WNT5A, PKN1, IBSP, RB1CC1, DNAJA2, FERMT2, NDRG2, PGM5, SCD, ANLN, CREBBP, KEAP1, PEA15, KLK15, UBR2, LRP8, LRP6, BMP5, ZBTB16, VWCE, PLIN5, C1QTNF6,
GHRL, STXBP3, RSPO1, CDS2, TEF, PTPN21, UCN2, ABLIM1, NEK5, MAP2K6, FLNB, ARL17B, NBR2, MAP3K2, NDUFS8, EGLN1, MGP, BMP10, E2F6, PAK1, FOXP2, CUL1, UCHL3, GSTA3, JPH2,
GSTA4, NRG1, GSTA2, DUOX1, TNFRSF11B, MYMK, UBA52, LDLRAD4, ZFP64, DEXI, PLIN1, LIPE, SKP1, TNFRSF1A, KMT5B, SMAD6, HNRNPA2B1, BCKDK, PTPRD, PROK2, CORO6, PTPN12, MIR214, CASP7, TNS1,
CRYAA, ABCE1, CTNNB1, EFNA1, IKBKB, MARCHF8, GLIS1, ANAPC11, CSNK2A2, GPX3, DUOX2, CDC37, HEBP2, TRIM43, RPS6KA1, COLQ, CTSD, GRK2, NRG2, PRKD1, XIRP1, EGR3, SAT2, PSMD4, MYOZ1,
RHOQ, MECOM, PDK4, SPARC, SMYD1, SOST, DDIT4L, TAGLN, ARPP19, MAP2K4, FGF16, DGKE, PPME1, FHOD1, MYOT, TLR4, CDSN, PFKM, PHIP, HNRNPH1, PARL, VEGFB, REST, KCNN3, MBOAT2,
SOX6, PPP6C, ITPR3, DACH2, CUL9, PPP5C, SNU13, PPP3CC, FKBP1A, PPP2CB, TRPC3, VDAC2, PPEF1, ATRN, NISCH, PPP1CB, NR3C2, CLASP2, ANKRD23, FGF20, TUBA1A, TIMM23, PPP3CB, WNT5B, EIF3F,
KIF23, PIK3C2B, CAPN6, SAP30L, NEK6, PPP1CC, DNASE1L1, CASR, MAP4K4, PNPLA2, PRDX4, DNPH1, RXRG, CDK20, PCNT, DDX60, SLC8A2, PDE4DIP, CERS1, PPP4C, HOMER1, PRMT2, HBE1, CLMP, EIF3M,
EDN1, ING2, PPP1CA, RBM5, CALCRL, SORBS1, AKAP1, TXLNB, ACIN1, SOX8, VAMP1, DYNLT1, BRWD1, CLEC4F, PAPLN, PHLPP2, PPP1R3C, CAPN10, NACA3P, SLC22A5, BCAM, PGAM1, PSIP1, TSPAN8, ANGPTL4,
NRAP, MBD3L2, BPGM, SYNM, PTPRJ, PRC1, PPP1R15A, AKT1S1, SPHK2, FYN, ABCC8, ELAVL4, ARF1, RBL2, H2AC11, CCNI, RAP1A, PHLPP1, NID1, ADRB2, HMGA1, ROBO2, RRAD, CELF2, IDI1,
ING3, HSPE1, SNTA1, IAPP, MANF, ASF1B, RAB3C, PPIG, IFNB1, RANBP3, MGAT4C, SPPL2C, TRPC4, NACA, SLC39A2, MICAL2, RAB40AL, ZFP36, DGAT1, CBL, BTG2, HMGB3, ADGRG1, SMN2, AP2B1,
GRB10, ZNF77, GABARAPL1, MEGF6, RAB4A, CACYBP, SLC2A5, NIN, ELAVL2, MBD2, TIMP1, CD9, HSPD1, FOXP1, SLC29A3, SESN3, MLXIP, TAF1L, VSNL1, CTTN, C1QTNF1, PTPN2, IL4I1, CRYZ, SIK1,
ADM2, BCHE, KLF4, DVL1, SIN3B, GRAP2, NDUFA13, CCL16, TBCB, DUSP1, PUS1, TNFSF12, SPATA13, TAT, RCAN1, MYL12B, PRDX5, TLL2, PRKD3, KCNJ8, MIF, JUND, AHNAK, SEBOX, KNG1,
ATP6AP2, EEF2K, FAT1, RNF20, INSC, CHAT, TMPO, TOPORS, THOC1, CYBB, COX6A2, MAP3K5, PDPK1, ULK2, TFRC, PI3, ARPC5, ZKSCAN7, NFATC4, DNAJB1, NUAK2, ANK3, DNAJB6, MIR186, DDAH2,
XIRP2, KDM4A, MAB21L1, LGSN, ATF5, MSGN1, G6PD, ASPH, MAP3K7, CAMK2D, HOXD13, AK6, FBXW8, PALLD, PLIN2, SMC6, WNT7A, SSTR4, NANOG, SLC27A4, LNX1, PRMT5, SCN5A, NOTO, MAOA,
RBSN, ITGA11, STXBP5, WIF1, C8A, MYOZ2, FGFR3, SYNPO2, TTBK2, PPP1R3B, MDM2, HDAC7, MRTFA, TMC6, AMOTL2, ETF1, DBT, HINFP, OSTF1, DCAF7, NDUFV1, METAP2, ITGB1BP1, EEF1A2, CA5A,
RGMB, TAAR1, KMT5C, INMT, TBX20, MARK2, ZSCAN4, MKX, H2AC14, H2AC7, H2AC12, H2AJ, CXCL1, MACROD1, MACROH2A2, UBE2D1, CALU, H2AC17, H2AB1, H2AB2, H2AZ2, RTN2, FMN1, SMPD2, NCF1C,
MGAM, PRKAA2, USF2, H2AC8, H2AC4, CTNND1, SAT1, VEGFC, CCDC80, ATF4, BMPR1B, PLD1, PHB1, G6PC1, EGR4, BHLHE40, RIPK3, HBEGF, MYOM1, MCCC1, ATP1B2, NONO, THBS4, PDE4A, CHST10,
MAPKAPK2, RORA, IREB2, PARP2, LAMA3, RAB35, NT5C2, PDCL3, EYA3, ITM2A, CAVIN1, TM4SF5, UTS2, SERPINE1, MACROH2A1, CAND2, CYP2E1, RFXANK, TNC, MAPK6

Set: myoblast
An embryonic cell that becomes a cell of muscle fiber. (BRENDA Tissue and Enzyme Source Ontology, BTO_0000222)
